# mitotic recombination

Organism: Rattus norvegicus
Source: Gene Ontology annotations
Aspect: biological process
Evidence codes: IBA biological aspect of ancestor; ISO sequence orthology

The exchange, reciprocal or nonreciprocal, of genetic material between one DNA molecule and a homologous DNA region that occurs during mitotic cell cycles.

Genes annotated directly (1):
- Ercc1 (ERCC excision repair 1, endonuclease non-catalytic subunit): involved in, ISO

Genes annotated directly: involved in, IBA (5):
Ercc4, Msh2, Ercc4l1, Rad52, Dmc1

Further genes annotated to more specific terms (15):
Smc5, Eme1, Xrcc3, Smc6, Mus81, Tep1, Rad51c, Rad51d, Xrcc4, Brca2, Gen1, Rad51, Rad50, Xrcc1, Nsmce2

Identifier: GO:0006312
Parent terms: is a DNA recombination
Child terms with annotated genes: telomere maintenance via recombination (14); resolution of mitotic recombination intermediates (4)
